microRNA set: transcription coactivator activity
Species: Homo sapiens
Database: miEAA, miRPathDB GO Molecular function mature

microRNAs (31):
hsa-miR-221-3p, hsa-miR-218-5p, hsa-miR-33a-5p, hsa-miR-92a-3p, hsa-miR-200c-3p, hsa-miR-101-3p, hsa-miR-571, hsa-miR-331-3p, hsa-let-7b-5p, hsa-miR-1296-3p, hsa-miR-18a-5p, hsa-miR-149-5p, hsa-miR-22-3p, hsa-miR-214-3p, hsa-miR-138-5p, hsa-let-7g-3p, hsa-miR-324-5p, hsa-miR-2681-5p, hsa-miR-200b-5p, hsa-miR-30c-5p, hsa-miR-615-3p, hsa-miR-200a-5p, hsa-miR-203a-3p, hsa-let-7a-2-3p, hsa-miR-423-5p,
hsa-miR-429, hsa-miR-193b-3p, hsa-miR-200b-3p, hsa-miR-4278, hsa-miR-27a-3p, hsa-miR-205-5p
